Organism: Homo sapiens
Source: DGIdb

Targets (18):
- ABCB1 (ATP binding cassette subfamily B member 1): PharmGKB
- HLA-B (major histocompatibility complex, class I, B): FDA
- HLA-DRB1 (major histocompatibility complex, class II, DR beta 1): PharmGKB
- SCN10A (sodium voltage-gated channel alpha subunit 10): blocker; ChEMBL
- SCN11A (sodium voltage-gated channel alpha subunit 11): blocker; ChEMBL, TTD
- SCN1A (sodium voltage-gated channel alpha subunit 1): blocker; ChEMBL
- SCN2A (sodium voltage-gated channel alpha subunit 2): blocker; ChEMBL
- SCN3A (sodium voltage-gated channel alpha subunit 3): blocker; ChEMBL
- SCN4A (sodium voltage-gated channel alpha subunit 4): blocker; ChEMBL
- SCN5A (sodium voltage-gated channel alpha subunit 5): blocker; ChEMBL, TEND, TdgClinicalTrial
- SCN7A (sodium voltage-gated channel alpha subunit 7): blocker; ChEMBL
- SCN8A (sodium voltage-gated channel alpha subunit 8): blocker; ChEMBL
- SCN9A (sodium voltage-gated channel alpha subunit 9): blocker; ChEMBL
- UGT1A10 (UDP glucuronosyltransferase family 1 member A10): PharmGKB
- UGT1A7 (UDP glucuronosyltransferase family 1 member A7): PharmGKB
- UGT1A8 (UDP glucuronosyltransferase family 1 member A8): PharmGKB
- UGT1A9 (UDP glucuronosyltransferase family 1 member A9): PharmGKB
- VDR (vitamin D receptor): DTC

Compound: OXCARBAZEPINE
